GO term: agmatinase activity
Species: Canis lupus familiaris
Database: Gene Ontology annotations
Description: Catalysis of the reaction: agmatine + H2O = putrescine + urea.
Identifier: GO:0008783
Parent terms: is a hydrolase activity, acting on carbon-nitrogen (but not peptide) bonds, in linear amidines
Aspect: molecular function
Evidence codes: IEA electronic annotation

Genes annotated directly (1):
- AGMAT (agmatinase (putative)): enables, IEA
